Organism: Mus musculus
Source: miEAA, miRPathDB GO Biological process mature

microRNAs (4):
mmu-miR-151-5p, mmu-miR-33-5p, mmu-miR-488-3p, mmu-miR-669g

microRNA set: regulation of ion transmembrane transport
